# intermediate filament cytoskeleton

Organism: Homo sapiens
Source: Harmonizome dataset GO Cellular Component Annotations 2015
Set type: cellular component

Cytoskeletal structure made from intermediate filaments, typically organized in the cytosol as an extended system that stretches from the nuclear envelope to the plasma membrane. Some intermediate filaments run parallel to the cell surface, while others traverse the cytosol; together they form an internal framework that helps support the shape and resilience of the cell. (Gene Ontology, GO_0045111)

Genes (60):
- EXOSC9 (exosome component 9)
- USP33 (ubiquitin specific peptidase 33)
- HNRNPA1 (heterogeneous nuclear ribonucleoprotein A1)
- NFKBIL1 (NFKB inhibitor like 1)
- TRIM29 (tripartite motif containing 29)
- NDOR1 (NADPH dependent diflavin oxidoreductase 1)
- KRT8 (keratin 8)
- STUB1 (STIP1 homology and U-box containing protein 1)
- NFATC4 (nuclear factor of activated T cells 4)
- SAP30BP (SAP30 binding protein)
- PHLDB2 (pleckstrin homology like domain family B member 2)
- EHMT2 (euchromatic histone lysine methyltransferase 2)
- STXBP4 (syntaxin binding protein 4)
- STN1 (STN1 subunit of CST complex)
- GTF2E1 (general transcription factor IIE subunit 1)
- ADD1 (adducin 1)
- PCDHB4 (protocadherin beta 4)
- CTNS (cystinosin, lysosomal cystine transporter)
- VHL (von Hippel-Lindau tumor suppressor)
- XRN1 (5'-3' exoribonuclease 1)
- INA (internexin neuronal intermediate filament protein alpha)
- DDX60 (DExD/H-box helicase 60)
- MRPS23 (mitochondrial ribosomal protein S23)
- NES (nestin)
- IP6K2 (inositol hexakisphosphate kinase 2)
- STAG2 (STAG2 cohesin complex component)
- ZCCHC17 (zinc finger CCHC-type containing 17)
- SMARCA2 (SWI/SNF related BAF chromatin remodeling complex subunit ATPase 2)
- KRT24 (keratin 24)
- NUP35 (nucleoporin 35)
- ERAL1 (Era like 12S mitochondrial rRNA chaperone 1)
- KRT13 (keratin 13)
- MDN1 (midasin AAA ATPase 1)
- BCAS3 (BCAS3 microtubule associated cell migration factor)
- CHD3 (chromodomain helicase DNA binding protein 3)
- PLEC (plectin)
- PADI6 (peptidyl arginine deiminase 6)
- NDEL1 (nudE neurodevelopment protein 1 like 1)
- KRT2 (keratin 2)
- VIM (vimentin)
- NSFL1C (NSFL1 cofactor)
- ZNF175 (zinc finger protein 175)
- SMG7 (SMG7 nonsense mediated mRNA decay factor)
- EIF1AD (eukaryotic translation initiation factor 1A domain containing)
- HOXA13 (homeobox A13)
- SYNM (synemin)
- TACC1 (transforming acidic coiled-coil containing protein 1)
- SERGEF (secretion regulating guanine nucleotide exchange factor)
- SEC62 (SEC62 preprotein translocation factor)
- FAAP100 (FA core complex associated protein 100)
- SYNE2 (spectrin repeat containing nuclear envelope protein 2)
- UBE2K (ubiquitin conjugating enzyme E2 K)
- MTRR (5-methyltetrahydrofolate-homocysteine methyltransferase reductase)
- ERCC5 (ERCC excision repair 5, endonuclease)
- CLK3 (CDC like kinase 3)
- PKN2 (protein kinase N2)
- PSMD10 (proteasome 26S subunit, non-ATPase 10)
- MORC3 (MORC family CW-type zinc finger 3)
- CCT8 (chaperonin containing TCP1 subunit 8)
- SMNDC1 (survival motor neuron domain containing 1)

Link: http://amigo.geneontology.org/amigo/term/GO:0045111
